lysosome organization (GO:0007040)
Rattus norvegicus, miEAA, GO Annotations indirect mature

microRNAs (1):
- rno-miR-30a-5p
